Organism: Homo sapiens
Source: Enrichr library Rummagene transcription factors
Set type: gene sets mined from supplementary tables of open-access papers
Resource: https://rummagene.com/

Genes (269):
SEC24D, CES1, ACSL4, MT1X, CLSTN1, TESC, TSPAN13, FKBP14, SH3KBP1, CXCL2, AKR1B15, PTPRK, SNAI2, MYH9, SPP1, CSRP1, ABCC4, ANGPTL4, LBH, RPL36A, IFI27L1, TNC, CXCL3, NAGK, ITGA5,
ARF4, MLLT11, SERP1, MSN, QPCT, OSGIN1, F2RL1, AKR1C3, TGM2, RHPN2, TMEM14B, FAM89B, DSE, PTHLH, TGFB1I1, TFAP2A, DDAH1, LGMN, LTBP3, GREM1, TOMM34, IFFO1, MYO1B, MRPL54, FST,
AKR1C2, PLAUR, GPX4, PLS3, CDKN3, CCN1, GRAMD1A, LSM5, PEA15, CGB5, CCL2, CDKN1A, ALOX5AP, PDLIM7, MMD, TNFRSF10A, BCAR3, ATOSB, THBS1, SPOCD1, LPXN, RTL8B, CXCL6, DPYSL4, CGB7,
TMEM98, RTL8A, COL22A1, MAP1LC3A, MAGED1, IQCK, HOXC6, PLSCR3, CES1P1, APP, VCL, RAP1GAP, PLEK2, MCM7, ACOT1, KLF6, MAP1LC3B2, CD70, IGFBP7, RBM47, SHC1, CCN2, TMEM158, HMMR, ZMAT3,
NCAPG, SRPX, OPTN, PMEPA1, IL11, ZNF185, GLIPR2, MALL, BHLHE40, SYT1, RABAC1, RALA, AKR1B10, CGB1, TNFRSF10C, PPP1R18, IFI27, TNFRSF10B, SGK1, FLRT2, RUMY4, TPM2, CMTM3, ITGA2, CGB2,
IRX3, PAPLN, ILK, LGALS1, CGB8, UBA6, FNDC3A, C5, MAP1LC3B, CRELD2, BIN1, EFNA1, PODXL, TCEAL5, SURF4, RHPN2P1, SCG5, H2AC19, SLC27A2, AKR1C1, CAV2, PLAU, TGFBI, FBXO32, SLC16A3,
CTHRC1, STC1, MT2A, SDC1, CXCL1, ENO3, KRT80, BIRC5, LCP1, MMP7, COL5A2, LMTK3, WIPI1, SERPINE1, SPHK1, ATP6V1D, S100A11, H2AC18, FOXD1, KDELR3, EFEMP1, FERMT2, TMEM14C, PDGFC, RSPO3,
BEX4, SLC2A14, SLC20A1, ARHGDIB, PMP22, NT5E, CXXC5, ELF3, CSRNP1, GCLC, SH3PXD2A, DUT, FRMD6, RAB11FIP1, COL4A1, FXYD5, CXCL5, CGB3, KCNK6, TMEM14EP, CSE1L, FHL2, BIRC3, ALDH3A1, COL4A5,
SLC3A1, RPS7, JUP, H2BC13, PIR, MCM10, APLP2, CDH2, ALDH3A2, P4HA2, ADAM19, H2BC5, CNN2, MPC1, SERPINE2, S100A13, IFI27L2, GUK1, TPRG1L, SSBP1, RTL8C, VCAN, MYLK, HERPUD1, ZYX,
TIMP2, TAGLN, CEP55, RUMY3, DCDC2, CCNB1, TP53INP1, EXT1, S100A16, SLC2A3, DKK3, TNFRSF10D, DCUN1D3, JARID2, LHB, CHST7, GLTP, TCEAL3, GLIPR1, INHBB, EPAS1, RUMY1, GLS, MYL6, ACTG2,
RUMY2, PPFIBP2, CKAP4, NR0B1, CA12, SUCLG2, ACTA2, LAMC2, AKR1C4, TMCO1, BRIX1, FSCN1, COL4A2, TSPAN10, TMEM14DP, RND3, ACOT2, GPX1, ZNF467

Gene set: PMC5691083-41467 2017 859 MOESM6 ESM.xlsx-FOLD CHANGE 1 5 RELB-Unnamed 1 RELB
Study: PMC5691083
